Organism: Homo sapiens
Source: Enrichr library Elsevier Pathway Collection
Set type: genes taking part in a curated pathway
Resource: http://www.transgene.ru/disease-pathways/

Genes (30):
- RETN (resistin)
- TRH (thyrotropin releasing hormone)
- IRS1 (insulin receptor substrate 1)
- THRSP (thyroid hormone responsive)
- NR1H3 (nuclear receptor subfamily 1 group H member 3)
- ME1 (malic enzyme 1)
- JAK2 (Janus kinase 2)
- FASN (fatty acid synthase)
- IL6R (interleukin 6 receptor)
- PPARG (peroxisome proliferator activated receptor gamma)
- SERPINE1 (serpin family E member 1)
- APOB (apolipoprotein B)
- THRB (thyroid hormone receptor beta)
- CYP7A1 (cytochrome P450 family 7 subfamily A member 1)
- IL6 (interleukin 6)
- THRA (thyroid hormone receptor alpha)
- STAT5A (signal transducer and activator of transcription 5A)
- G6PD (glucose-6-phosphate dehydrogenase)
- SREBF1 (sterol regulatory element binding transcription factor 1)
- JAK1 (Janus kinase 1)
- STAT5B (signal transducer and activator of transcription 5B)
- SOCS3 (suppressor of cytokine signaling 3)
- LPL (lipoprotein lipase)
- INS (insulin)
- IL6ST (interleukin 6 cytokine family signal transducer)
- LEPR (leptin receptor)
- LEP (leptin)
- INSR (insulin receptor)
- ACACA (acetyl-CoA carboxylase alpha)
- STAT3 (signal transducer and activator of transcription 3)

Gene set: Thyroid Hormones in Adipose Tissue Metabolism
